Transcription factor: HOXA11 (homeobox A11)
Species: Homo sapiens
Database: TFLink, small- and large-scale evidence

Targets (2):
HOXA10, PRL
